# AP-2 adaptor complex

Organism: Rattus norvegicus
Source: Gene Ontology annotations
Aspect: cellular component
Evidence codes: IBA biological aspect of ancestor; IDA direct assay; IEA electronic annotation; IMP mutant phenotype; ISO sequence orthology; ISS sequence or structural similarity

A heterotetrameric AP-type membrane coat adaptor complex that consists of alpha, beta2, mu2 and sigma2 subunits, and links clathrin to the membrane surface of a vesicle, and the cargo receptors during receptor/clathrin mediated endocytosis. Vesicles with AP-2-containing coats are normally found primarily near the plasma membrane, on endocytic vesicles. In at least humans, the AP-2 complex can be heterogeneric due to the existence of multiple subunit isoforms encoded by different alpha genes (alphaA and alphaC).

Genes annotated directly (12):
- Ap2a1 (adaptor related protein complex 2 subunit alpha 1): part of, IEA; ISO
- Ap2a2 (adaptor related protein complex 2 subunit alpha 2): part of, IMP PMID:12086608; IEA; IBA; ISO
- Ap2b1 (adaptor related protein complex 2 subunit beta 1): part of, IBA; IEA; ISO
- Ap2m1 (adaptor related protein complex 2 subunit mu 1): part of, IDA PMID:12086608; IBA; IEA; ISO
- Ap2s1 (adaptor related protein complex 2 subunit sigma 1): part of, IDA PMID:2040623; IDA PMID:7593184; IEA; ISO
- Btbd8 (BTB domain containing 8): colocalizes with, IDA PMID:29262337
- Eps15 (epidermal growth factor receptor pathway substrate 15): part of, IEA; ISO
- Sgip1 (SH3GL interacting endocytic adaptor 1): part of, ISO; ISS PMID:17626015
- Slc18a3 (solute carrier family 18 member A3): part of, IDA PMID:14724281; IBA
- Ston1 (stonin 1): part of, IBA
- Ston2 (stonin 2): part of, IBA
- Tbc1d5 (TBC1 domain family, member 5): part of, ISO

Identifier: GO:0030122
Synonyms: HA2; HA2 clathrin adaptor
Parent terms: is a clathrin adaptor complex; is a plasma membrane protein complex; part of clathrin coat of endocytic vesicle; part of clathrin coat of coated pit
